Organism: Homo sapiens
Source: Rat Genome Database disease ontology annotations
Evidence codes: IAGP association of genotype and phenotype

Genes annotated directly (1):
- SALL1 (spalt like transcription factor 1): IAGP from ClinVar; IAGP from ClinVar PMID:14755477

Disease: Townes-Brocks-Branchiootorenal-Like Syndrome
Identifier: DOID:9004452
Parent terms: is a Townes-Brocks syndrome
